sweet taste receptor activity
Rattus norvegicus, Gene Ontology annotations

Combining with soluble sweet compounds to initiate a change in cell activity. These receptors are responsible for the sense of sweet taste.

Identifier: GO:0033041
Parent terms: is a taste receptor activity
Aspect: molecular function
Evidence codes: IBA biological aspect of ancestor; IEA electronic annotation; ISO sequence orthology

Genes annotated directly (2):
- Tas1r3 (taste 1 receptor member 3): contributes to, IBA; IEA; ISO
- Tas1r2 (taste 1 receptor member 2): contributes to, IBA; IEA; ISO | enables, IEA; ISO
